# morning

Organism: Homo sapiens
Source: Harmonizome dataset GeneRIF Biological Term Annotations
Set type: biological term
Association: gene-biological term associations from literature-supported statements describing functions of genes
Measurement: association by literature curation

Genes (21):
- ADRB2 (adrenoceptor beta 2)
- ALDH2 (aldehyde dehydrogenase 2 family member)
- AMH (anti-Mullerian hormone)
- BDNF (brain derived neurotrophic factor)
- CRY2 (cryptochrome circadian regulator 2)
- CYBA (cytochrome b-245 alpha chain)
- CYP1A2 (cytochrome P450 family 1 subfamily A member 2)
- ENO2 (enolase 2)
- IGAD1 (immunoglobulin A (IgA) deficiency susceptibility 1)
- IGFBP1 (insulin like growth factor binding protein 1)
- IL6 (interleukin 6)
- MIF (macrophage migration inhibitory factor)
- NR3C2 (nuclear receptor subfamily 3 group C member 2)
- PER1 (period circadian regulator 1)
- PER2 (period circadian regulator 2)
- PER3 (period circadian regulator 3)
- PLIN1 (perilipin 1)
- S100B (S100 calcium binding protein B)
- SERPINE1 (serpin family E member 1)
- SLC6A4 (solute carrier family 6 member 4)
- TIMELESS (timeless circadian regulator)
